Organism: Xenopus laevis
Source: Gene Ontology annotations
Aspect: molecular function
Further genes annotated only to more specific terms: 1963
Evidence codes: IEA electronic annotation

Genes annotated directly: enables, IEA (4):
pck1.S pck2.L pck2.S pck1.L

GO term: purine nucleotide binding
Binding to a purine nucleotide, a compound consisting of a purine nucleoside esterified with (ortho)phosphate.
Identifier: GO:0017076
Parent terms: is a nucleotide binding
Child terms with annotated genes: guanyl nucleotide binding (454); adenyl nucleotide binding (1520); purine deoxyribonucleotide binding (1); purine ribonucleotide binding (1879)
